# decreased pigmentation in the retinal pigmented epithelium

Organism: Xenopus tropicalis
Source: Xenbase phenotype annotations

Decreased or loss of pigmentation of retinal pigmented epithelium.

Genes whose perturbation gives this phenotype (2):
- slc45a2 (solute carrier family 45 member 2): CRISPR PMID:27219625
- tyr (tyrosinase): CRISPR PMID:27219625

Identifier: XPO:0103926
Synonyms: loss of pigment in the retinal pigmented epithelium; retinal pigmented epithelium hypopigmentation
